Compound: HYDROQUINONE
Species: Homo sapiens
Database: Probes & Drugs

Targets (44):
- CA12 (carbonic anhydrase 12): biochemical pActivity 5.11
- KDM4E (lysine demethylase 4E): biochemical pActivity 4.85
- CA5A (carbonic anhydrase 5A): biochemical pActivity 4.85
- CA1 (carbonic anhydrase 1): biochemical pActivity 4.97
- PPO3: biochemical pActivity 5.96
- CA5B (carbonic anhydrase 5B): biochemical pActivity 4.9
- PPO2: biochemical pActivity 4.06
- RORC (RAR related orphan receptor C): biochemical pActivity 4.7
- CA14 (carbonic anhydrase 14): biochemical pActivity 4.38
- CYP3A4 (cytochrome P450 family 3 subfamily A member 4): biochemical pActivity 6.0
- CA3 (carbonic anhydrase 3): biochemical pActivity 5.09
- PPO1: biochemical pActivity 5.96
- RECQL (RecQ like helicase): biochemical pActivity 4.45
- LMNA (lamin A/C): biochemical pActivity 5.1
- HIF1A (hypoxia inducible factor 1 subunit alpha): biochemical pActivity 5.7
- FFP: biochemical pActivity 4.35
- THPO (thrombopoietin): biochemical pActivity 4.9
- MEN1 (menin 1): biochemical pActivity 5.2
- NFKB1 (nuclear factor kappa B subunit 1): biochemical pActivity 5.0
- LEF: biochemical pActivity 4.9
- CA4 (carbonic anhydrase 4): biochemical pActivity 4.97
- PPO4: biochemical pActivity 5.96
- HBB (hemoglobin subunit beta): biochemical pActivity 4.65
- CA2 (carbonic anhydrase 2): biochemical pActivity 7.05
- ITGA2B (integrin subunit alpha 2b): antagonist
- MTOR (mechanistic target of rapamycin kinase): cellular pActivity 4.73
- KMT2A (lysine methyltransferase 2A): biochemical pActivity 5.2
- TYR (tyrosinase): inhibitor; cellular pActivity 4.82
- ACHE (acetylcholinesterase (Yt blood group)): biochemical pActivity 8.91
- NFO: biochemical pActivity 5.0
- ITGB3 (integrin subunit beta 3): antagonist
- CA13 (carbonic anhydrase 13): biochemical pActivity 4.13
- ALDH1A1 (aldehyde dehydrogenase 1 family member A1): biochemical pActivity 4.45
- ALOX15 (arachidonate 15-lipoxygenase): biochemical pActivity 4.8
- HSD17B10 (hydroxysteroid 17-beta dehydrogenase 10): biochemical pActivity 6.15
- MAPT (microtubule associated protein tau): biochemical pActivity 5.1
- CA15: biochemical pActivity 4.97
- HPGD (15-hydroxyprostaglandin dehydrogenase): biochemical pActivity 5.1
- BLM (BLM RecQ like helicase): biochemical pActivity 8.55
- CHRM1 (cholinergic receptor muscarinic 1): biochemical pActivity 4.7
- CA9 (carbonic anhydrase 9): biochemical pActivity 4.49
- CYSLTR1 (cysteinyl leukotriene receptor 1): activator
- PMP22 (peripheral myelin protein 22): biochemical pActivity 4.67
- GMNN (geminin DNA replication inhibitor): biochemical pActivity 4.6
